Organism: Homo sapiens
Source: Enrichr library Reactome 2022
Set type: genes taking part in a curated pathway
Resource: https://reactome.org/download-data

Genes (81):
NUP188 NUP107 HIKESHI NUP42 DNAJC7 FKBP4 BAG3 COL4A6 POM121 SEC13 SEH1L MRPL18 POLR1B HSPA12B TPR MAPK1 HSPA1L NUP160 BAG2 HSPA14 GML NUP85 HSPH1 HSPA5 DNAJC2
NUP43 RLN1 HSPA6 POM121C NUP88 UBB NUP54 NUP155 HSPA4 SERPINA2 SERPINH1 MAPK3 HSPA2 GSK3B DNAJB1 HSPA13 BAG5 BAG4 RANBP2 HSPA1A NUP37 NUP50 AAAS NUP62 NUP214
DNAJB6 HSBP1 BAG1 RPA3 NUP153 HSPA8 POLR1A NUP98 NUP210 ST13 MAPKAPK2 DEDD2 ATM NDC1 HSPA12A RPS19BP1 NUP58 NUP93 HSPA4L TNFRSF21 HSPA9 SIRT1 RNASE7 NUP205 NUP35
CCAR2 YWHAE HSF1 CRYBA4 NUP133 HSPA1B

Gene set: Regulation Of HSF1-mediated Heat Shock Response R-HSA-3371453
